Cambarus hubrichti: curated Gene Ontology annotations
Source: UniProt-GOA
Evidence codes: ISS sequence or structural similarity

plasma membrane (cellular component, GO:0005886)
- RHO (Rhodopsin): located in, ISS
